Organism: Homo sapiens
Source: ChEA3 tissue library, breast
Content: genes co-expressed with the factor in samples of this tissue

Co-expressed genes (300):
GAREM2, CRIPTOP5, TWIST1, GPR176, ZBTB12BP, CH507-396I9.7, U82695.5, RP11-5P18.1, HHATL, SLC45A4, TLX2, TRBV7-9, DSEL, PTGFR, SLC6A13, AC007237.2, AC023908.1, FLRT1, ADAM20P3, KIF5A, A3GALT2, HOXA2, RP11-293A21.2, GDF6, HNRNPLP1,
LONRF2P2, GNB3, RP11-941H19.1, NHERF4, PRSS3P3, FBLL1, HNRNPA1P20, FKBP7, FKBP4P6, NREP, WNT5B, SERF1AP1, PNMA6A, XTBD1P2, OR5AU1, RP11-812E19.10, PITX2, FOXC2, TGIF2P1, RPS3P7, COX6B1P3, RP11-161N3.3, KHDC1P1, ADAM12, XXBAC-B33L19.15,
MTCO1P35, MLNR, HNRNPA1P35, MTND4LP24, OR4P4, CFAP144P2, RP11-3L10.3, GIT2, RP11-679I18.4, RP11-408E5.6, SLC25A45, AC018717.2, RP11-137P24.5, OR10C1, RP11-44N21.2, ATP6V0E1P2, CTC-479C5.6, RP11-419L9.1, OR4C1P, OR10R3P, RP11-405F3.2, SLC32A1, RP11-173E2.1, RPSAP57, RP11-97O12.3,
PRAMEF8, FAM25EP, TAAR6, TPM2, IHH, MBD3L4, CRTC2, MTCO1P5, HDGFL1, CEACAMP6, ZNF861P, RBAK-RBAKDN, OR8A2P, LYZL1, OR7E104P, HES3, RP11-693J15.3, SHISA4, FAM90A11, FAM181A, RP11-710E1.1, OR5P3, OR6D1P, HNRNPA1P2, RP3-465N24.5,
RP11-49K24.5, PSMC1P4, FSTL1, GSX2, RP11-158I3.1, PROP1, OR2L5, RP13-977J11.5, GPX5, RP11-18B16.1, FBXO10, CNTNAP1, TSPY1, OR7E66P, TLR12P, U40455.1, MAGEB18, DZIP1, BHLHA9, IQCC, TBXT, SCARF2, AC023491.2, P3H1, RP4-631H13.5,
OR4C49P, UCN3, OR10AD1, GSTA10P, ZNHIT1P1, BNC2, SCN9A, FOXD1, RPL5P7, OR6C1, HNRNPA1P51, SHISA6, MBD3L3, CTB-152G17.5, ITGA5, RP1-292L20.2, UGT1A2P, NUTF2P8, SLCO5A1, OR5M2P, HNRNPA3P7, CACNG2, RP11-790I12.6, TBX18, AC005740.4,
RP11-64K12.1, RP11-53I6.1, CDK7P1, OR1N2, AE000658.25, RPL12P10, RP11-107G24.3, RP11-565J7.1, NECAP1P2, OR8A3P, RP11-712B9.6, SMPD4P2, FZD9, INO80B, SPMIP3, ZIC3, RP11-812D23.1, CCDC169-SOHLH2, TRIM62, LOXL2, OR7E83P, BNIP3P35, RP11-568J23.1, TRBV12-3, COL5A1,
BDKRB1, RP4-800M22.2, POU2AF3, RTN4RL2, CH17-184J24.1, CYP11B1, PDE7B, RP5-994D16.12, SYNDIG1, AC007394.3, NUMBL, RP11-10G12.2, CDH2, HNRNPA1P4, RP11-851M3.1, RPS20P4, OR56A3, NEFH, MUS81, AC007325.1, LIX1L, RP11-5A11.1, EFEMP2, SMPD1, NACAP7,
RARB, TRPC4, FMN2, LOX, FOXL1, SPATA31A1, RP11-89K11.1, MRGPRE, MTND1P28, LTO1P1, ATP5MC2P3, OR7E41P, PCDH18, TMEM222, PDLIM2, RP11-19N8.2, IGHD3-16, TPO, TAS2R60, OR6E1P, MYH7B, EEF1B2P7, NXF3, SHOX2, ARID1A,
CACNG7, OR4A1P, RP11-500M8.6, AC098826.4, AC006483.5, USP17L13, P3H3, DUS2, AC066615.1, JAKMIP2, AL445183.1, OR52M1, ADAMTS7, FNDC3CP, UBTD1, LIN9, CTRB1, SKI, TRAJ12, NPHS1, CH17-13I23.3, SYNDIG1L, SNRPCP13, CTD-2224J9.8, MTND2P14,
RP11-861E21.3, ARHGEF33, ST8SIA3, NOXRED1, PRAMEF6, CTB-56J15.1, AC006028.11, SPCS2P3, VDR, GPR31, TWIST2, TUBB2A, HECTD4, AKIRIN1P2, HACD1, ROBO1, TRAJ35, SPATA31A3, DCLK2, TRAJ26, TRAJ19, PRR16, ARK2C, RP11-411B10.8, RP11-576N17.2,
IFNA7, GUSBP4, C8orf88, TRAJ6, RP11-293K19.1, PRAMEF22, SPEG, UBOX5, EID2B, HOXA9, CBX1P2, PRR13P1, ASAP1, RBM22P6, KRT8P43, AC104306.4, NDUFA3P3, HMGN2P34, RPSAP14, TRBJ2-2P, C1QBPP2, TTYH3, RP11-98L12.2, MYL6BP1, RAB39A

Transcription factor: GLIS1 (GLIS family zinc finger 1)
